M2 macrophage, Liver
Mus musculus, CellMarker 2.0

Cell Ontology: CL:0000890
Papers: CD4 derived double negative T cells prevent the development and progression of nonalcoholic steatohepatitis. Nature communications 2021 (PMID 33510172) | Ceramides and sphingosine-1-phosphate mediate the distinct effects of M1/M2-macrophage infusion on liver recovery after hepatectomy. Cell death & disease 2021 (PMID 33771984) | Synthesized HMGB1 peptide attenuates liver inflammation and suppresses fibrosis in mice. Inflammation and regeneration 2021 (PMID 34565478) | 3D hESC exosomes enriched with miR-6766-3p ameliorates liver fibrosis by attenuating activated stellate cells through targeting the TGFβRII-SMADS pathway. Journal of nanobiotechnology 2021 (PMID 34930304)
Tissue: Liver
Condition: normal

Marker genes (3):
- Arg1 (arginase, liver): reported as Arg-1; experiment (PMID 33510172)
- Mrc1 (mannose receptor, C type 1): reported as CD206; experiment (PMID 33771984, 34565478, 34930304)
- Cd163 (CD163 antigen): experiment (PMID 34565478)
